Organism: Danio rerio
Source: Alliance of Genome Resources curated wild-type expression
Aspect: zebrafish anatomy

Genes expressed here (5):
- cyp19a1b (cytochrome P450 family 19 subfamily A member 1b): (Adult, RNA in situ) PMID:15474538
- mir219.1: (Adult, RNA in situ) PMID:17711588
- mpz (myelin protein zero): (Adult, immunohistochemistry) PMID:21452240
- ppp1r1b (protein phosphatase 1, regulatory (inhibitor) subunit 1B): (Adult, immunohistochemistry) PMID:27540357
- setd5 (SET domain containing 5): (Adult, RNA in situ) PMID:36613611

Further genes annotated to more specific terms (1):
- anos1a (anosmin 1a)

Structure: cranial nerve VIII
Identifier: ZFA:0000247
Synonyms: auditory nerve; CN-VIII; octaval nerve; statoacoustic nerve
Parent terms: is a cranial nerve
Child terms with annotated genes: ampullary nerve (1)
